Set: cerebellar granule cell differentiation (GO:0021707)
Species: Danio rerio
Database: FishEnrichr library GO Biological Process GeneRIF Predicted zscore
Set type: genes predicted for the term from their co-expression with genes already linked to it

Genes (74):
ajuba, akt2, alcamb, amotl2a, cad, carm1, cdon, cemip2, cers2b, cldn5a, col18a1a, col4a5, csad, cxadr, dag1, dlc, dld, dvl2, elavl1a, epha4a, ephb4a, ephb4b, etv4, ewsr1a, fbl,
fbn3, fgfr1a, fn1a, foxa2, frem1b, fzd2, fzd7a, gli2a, gli2b, gpc4, greb1, gspt1l, id1, igf2bp1, inppl1a, jam3b, krt8, lama1, lamb1a, mdka, mmp15b, mthfd1b, myh10, notch3, panx1a,
pard6gb, pes1, plod1a, plxnb2a.1, prpf8, prps1a, rab11a, rock2a, sae1, sdc2, sec31a, slc16a1b, smarca4a, smo, sox19a, tbx2b, tp53bp2a, vangl2, vclb, wls, wnt5b, yap1, ybx1, zeb1b
